Relations of Homo sapiens MRPL19 in curated interaction databases, through Pathway Commons

MRPL19 interacts with AARS2 (BioGRID) [PMID 34079125]; ACAD9 (BioGRID) [PMID 32877691]; APP (BioGRID) [PMID 21832049]; ARHGAP8 (BIND) [PMID 12944407]; ARHGEF6 (BIND) [PMID 15649357]; ATAD3B (IntAct) [PMID 22453275]; AUH (BioGRID) [PMID 32877691]; AURKAIP1 (IntAct/BioGRID) [PMID 29568061, 32737313]; C1QBP (BioGRID) [PMID 22904065, 32877691]; CAND1 (IntAct/BioGRID) [PMID 21145461]; CCDC90B (BioGRID) [PMID 32877691]; CDC14B (BioGRID) [PMID 27432908]; CENPA (IntAct/BioGRID) [PMID 26496610]; CHCHD1 (IntAct) [PMID 32737313]; CLPP (BioGRID) [PMID 31056398, 32628020]; COPS5 (IntAct) [PMID 21145461]; COX8A (BioGRID) [PMID 34079125]; CS (BioGRID) [PMID 32877691, 34079125]; CST1 (BioGRID) [PMID 36369321]; CUL1 (IntAct/BioGRID) [PMID 21145461]; CUL3 (IntAct/BioGRID) [PMID 21145461]; DAP3 (IntAct) [PMID 32737313]; DEF6 (BIND) [PMID 15023524]; DNAJC15 (BioGRID) [PMID 33957083]; DOCK1 (BIND) [PMID 12134158].
MRPL19 interacts with DPF2 (BioGRID) [PMID 28533407]; DUSP11 (BioGRID) [PMID 27432908]; ESR2 (BioGRID) [PMID 29509190]; FAM120A (BioGRID) [PMID 33961781]; FASTKD2 (BioGRID) [PMID 32877691]; FASTKD5 (BioGRID) [PMID 32877691]; FBXW11 (BioGRID) [PMID 25900982]; GADD45GIP1 (IntAct/BioGRID) [PMID 25278503, 28892042, 32737313, 33961781]; GATD3 (BioGRID) [PMID 32877691]; GFM1 (IntAct/BioGRID) [PMID 32737313, 32877691]; GFM2 (BioGRID) [PMID 32877691]; GRSF1 (BioGRID) [PMID 32877691]; H1-6 (IntAct/BioGRID) [PMID 24981860]; H1-7 (BioGRID) [PMID 33961781]; HINT2 (BioGRID) [PMID 32877691]; HNF4A (BIND) [PMID 14988562]; HNRNPA1 (BioGRID) [PMID 25324306]; HNRNPDL (IntAct/BioGRID) [PMID 26186194, 28514442]; HSCB (BioGRID) [PMID 33957083]; HSPD1 (IntAct/BioGRID) [PMID 29568061]; JUN (IntAct) [PMID 25609649]; KIF14 (BioGRID) [PMID 31586073]; KIF23 (BioGRID) [PMID 31586073]; LRPPRC (BioGRID) [PMID 32877691]; LRRK2 (IntAct/BioGRID) [PMID 29513927, 31046837].
MRPL19 interacts with LTN1 (BioGRID) [PMID 29540532]; MAGEC1 (IntAct/BioGRID/HPRD) [PMID 17137291]; MALSU1 (IntAct/BioGRID) [PMID 28892042, 33961781]; MATR3 (BioGRID) [PMID 22939629]; MDH2 (BioGRID) [PMID 32877691]; MEPCE (BioGRID) [PMID 29845934]; METTL15 (BioGRID) [PMID 32877691]; METTL17 (BioGRID) [PMID 32877691]; MGST3 (IntAct) [PMID 29568061]; MIEF1 (IntAct) [PMID 28892042]; MRM1 (BioGRID) [PMID 29568061]; MRPL1 (IntAct/BioGRID) [PMID 26496610]; MRPL10 (IntAct/BioGRID) [PMID 25278503, 28514442, 28892042, 32737313, 33961781]; MRPL11 (IntAct/BioGRID) [PMID 22939629, 25278503, 28892042, 32737313, 32877691]; MRPL12 (IntAct/BioGRID) [PMID 28514442, 32737313, 33961781]; MRPL13 (IntAct/BioGRID) [PMID 22939629, 24981860, 25278503, 28892042, 32737313, 33961781]; MRPL14 (IntAct/BioGRID) [PMID 22939629, 25278503, 28892042, 32737313]; MRPL15 (IntAct/BioGRID) [PMID 22939629, 24981860, 25278503, 28892042, 32737313]; MRPL16 (IntAct/BioGRID) [PMID 22939629, 25278503, 28892042, 32737313]; MRPL17 (IntAct/BioGRID) [PMID 24981860, 25278503, 28892042, 32737313]; MRPL18 (IntAct/BioGRID) [PMID 24981860, 25278503, 26344197, 28892042, 33961781]; MRPL2 (IntAct/BioGRID) [PMID 25278503, 28892042, 32737313, 33961781]; MRPL20 (IntAct/BioGRID) [PMID 24981860, 25278503, 28892042, 32737313]; MRPL21 (IntAct/BioGRID) [PMID 22939629, 24981860, 25278503, 28892042, 32737313]; MRPL22 (IntAct) [PMID 25278503, 28892042].
MRPL19 interacts with MRPL23 (IntAct/BioGRID) [PMID 25278503, 28892042, 32737313, 33961781]; MRPL24 (IntAct/BioGRID) [PMID 22939629, 25278503, 28892042, 32737313]; MRPL27 (IntAct/BioGRID) [PMID 24981860, 25278503, 28892042, 32737313, 33961781]; MRPL28 (IntAct/BioGRID) [PMID 24981860, 25278503, 26186194, 28514442, 28892042, 32737313 and 1 more]; MRPL3 (IntAct/BioGRID) [PMID 22939629, 24981860, 25278503, 28892042, 32737313]; MRPL30 (IntAct/BioGRID) [PMID 25278503, 28892042, 32737313, 33961781]; MRPL32 (IntAct) [PMID 25278503, 28892042, 32737313]; MRPL33 (IntAct) [PMID 25278503, 28892042, 32737313]; MRPL34 (IntAct) [PMID 25278503, 28892042, 32737313]; MRPL35 (IntAct) [PMID 25278503, 28892042, 32737313]; MRPL36 (IntAct) [PMID 25278503, 28892042, 32737313]; MRPL37 (IntAct/BioGRID) [PMID 25278503, 28892042, 32737313, 33961781]; MRPL38 (IntAct/BioGRID) [PMID 22939629, 24981860, 25278503, 28892042, 32737313]; MRPL39 (IntAct/BioGRID) [PMID 22939629, 24981860, 25278503, 26186194, 28514442, 28892042 and 2 more]; MRPL4 (IntAct/BioGRID) [PMID 24981860, 25278503, 26186194, 28514442, 28892042, 32737313 and 1 more]; MRPL40 (IntAct/BioGRID) [PMID 22939629, 25278503, 28892042, 32737313]; MRPL41 (IntAct/BioGRID) [PMID 25278503, 28514442, 28892042, 32737313, 33961781]; MRPL42 (IntAct/BioGRID) [PMID 25278503, 28514442, 28892042, 32737313, 33961781]; MRPL43 (IntAct/BioGRID) [PMID 24981860, 25278503, 28892042, 32737313]; MRPL44 (IntAct/BioGRID) [PMID 22939629, 24981860, 25278503, 28892042, 32737313]; MRPL45 (IntAct/BioGRID) [PMID 22939629, 24981860, 25278503, 28892042, 32737313]; MRPL46 (IntAct) [PMID 25278503, 28892042, 32737313]; MRPL47 (IntAct/BioGRID) [PMID 25278503, 26186194, 26344197, 28514442, 28892042, 32737313 and 1 more]; MRPL48 (IntAct) [PMID 25278503, 28892042, 32737313]; MRPL49 (IntAct/BioGRID) [PMID 24981860, 25278503, 28892042, 32737313].
MRPL19 interacts with MRPL50 (IntAct/BioGRID) [PMID 22939629, 24981860, 25278503, 26496610, 28514442, 28892042 and 2 more]; MRPL51 (IntAct/BioGRID) [PMID 25278503, 28892042, 32737313, 33961781]; MRPL52 (IntAct/BioGRID) [PMID 25278503, 28892042, 33961781]; MRPL53 (IntAct/BioGRID) [PMID 25278503, 28892042, 32737313, 33961781]; MRPL54 (IntAct) [PMID 28892042, 32737313]; MRPL55 (IntAct) [PMID 28892042, 32737313]; MRPL57 (IntAct/BioGRID) [PMID 22939629, 25278503, 28892042, 32737313]; MRPL58 (IntAct/BioGRID) [PMID 20186120, 25278503, 26344197, 28892042, 32737313, 32877691]; MRPL9 (IntAct/BioGRID) [PMID 22939629, 24981860, 25278503, 26496610, 28892042, 32737313]; MRPS10 (IntAct) [PMID 32737313]; MRPS11 (IntAct) [PMID 32737313]; MRPS12 (IntAct/BioGRID) [PMID 32737313, 32877691]; MRPS14 (IntAct) [PMID 32737313]; MRPS15 (IntAct) [PMID 32737313]; MRPS16 (IntAct) [PMID 32737313]; MRPS17 (IntAct) [PMID 32737313]; MRPS18A (IntAct/BioGRID) [PMID 24981860, 25278503, 28892042, 32737313]; MRPS18B (IntAct) [PMID 32737313]; MRPS18C (IntAct) [PMID 32737313]; MRPS2 (IntAct) [PMID 32737313]; MRPS21 (IntAct) [PMID 32737313]; MRPS22 (IntAct) [PMID 32737313]; MRPS23 (IntAct) [PMID 32737313]; MRPS24 (IntAct) [PMID 32737313]; MRPS25 (IntAct) [PMID 32737313].
MRPL19 interacts with MRPS26 (IntAct/BioGRID) [PMID 32737313, 32877691]; MRPS27 (IntAct) [PMID 32737313]; MRPS28 (IntAct) [PMID 32737313]; MRPS30 (IntAct/BioGRID) [PMID 25278503, 26186194, 28514442, 28892042, 32737313, 33961781]; MRPS31 (IntAct) [PMID 32737313]; MRPS33 (IntAct) [PMID 32737313]; MRPS34 (IntAct) [PMID 32737313]; MRPS35 (IntAct) [PMID 32737313]; MRPS5 (IntAct) [PMID 32737313]; MRPS6 (IntAct) [PMID 32737313]; MRPS7 (IntAct) [PMID 32737313]; MRPS9 (IntAct) [PMID 32737313]; MRRF (BioGRID) [PMID 32877691]; MTERF3 (BioGRID) [PMID 32877691]; MTFMT (BioGRID) [PMID 32877691]; MTG1 (BioGRID) [PMID 32877691]; MTIF2 (BioGRID) [PMID 32877691]; MTIF3 (BioGRID) [PMID 32877691]; MTRES1 (BioGRID) [PMID 32877691]; MTRF1 (BioGRID) [PMID 32877691]; MTRF1L (BioGRID) [PMID 32877691]; MTRFR (BioGRID) [PMID 32877691]; MYC (BioGRID) [PMID 35013218]; MYCN (BioGRID) [PMID 35013218]; NDUFAB1 (IntAct) [PMID 28892042].
MRPL19 interacts with NEDD4 (BioGRID) [PMID 19953087]; NEDD4L (BioGRID) [PMID 19953087]; NGRN (BioGRID) [PMID 32877691]; NHP2 (BioGRID) [PMID 24981860]; NPLOC4 (BioGRID) [PMID 22939629]; NPM1 (BioGRID) [PMID 23402259]; NTRK1 (BioGRID) [PMID 25921289]; OR6A2 (BIND) [PMID 15735674]; PAK1 (BIND) [PMID 12944407, 15652748, 15735674, 15864311, 15975516]; PDHA1 (BioGRID) [PMID 34079125]; PLXNB1 (BIND) [PMID 15642257]; PMPCA (BioGRID) [PMID 32877691]; PMPCB (BioGRID) [PMID 32877691]; PRKCZ (BioGRID) [PMID 29491746]; PRKN (BioGRID) [PMID 33305682]; PRMT1 (BioGRID) [PMID 34728620]; PRNP (BioGRID) [PMID 36543142]; PTCD3 (IntAct) [PMID 32737313]; RALBP1 (BIND) [PMID 7673236]; RARA (BioGRID) [PMID 23402259]; RBMS2 (BioGRID) [PMID 33961781]; RBMS3 (BioGRID) [PMID 26186194]; RECQL4 (BioGRID) [PMID 29229926]; RHOG (BioGRID) [PMID 31871319]; RIOK1 (BioGRID) [PMID 21081503].
MRPL19 interacts with RNF157 (BioGRID) [PMID 28655764]; RPL13A (BioGRID) [PMID 33961781]; RPS8 (IntAct/BioGRID) [PMID 26186194, 28514442, 33961781]; RPUSD4 (BioGRID) [PMID 32877691]; SLIRP (BioGRID) [PMID 32877691]; SMURF2 (BIND/IntAct) [PMID 15761153, 18157088]; SNRNP70 (BioGRID) [PMID 29802200]; SOX2 (IntAct/BioGRID) [PMID 23667531, 34732716]; SRSF10 (BioGRID) [PMID 24981860]; SRSF3 (BioGRID) [PMID 33961781]; SRSF9 (BioGRID) [PMID 24981860]; SSBP1 (IntAct/BioGRID) [PMID 22453275, 32877691]; TACO1 (BioGRID) [PMID 32877691]; TBRG4 (BioGRID) [PMID 32877691]; TCF7L2 (BIND) [PMID 15377999]; TEFM (BioGRID) [PMID 32877691]; TFAM (BioGRID) [PMID 32877691]; TIAM1 (BIND) [PMID 15980860]; TMEM177 (BioGRID) [PMID 22939629]; TMEM70 (BioGRID) [PMID 32877691]; TNFRSF12A (BIND) [PMID 14573547]; TRA2A (BioGRID) [PMID 24981860]; TRA2B (BioGRID) [PMID 24981860]; TRAP1 (BioGRID) [PMID 34079125]; TRIM55 (BioGRID) [PMID 18157088].
MRPL19 interacts with TRIM63 (IntAct/BioGRID) [PMID 18157088]; TRIM67 (BioGRID) [PMID 36215168]; TRUB2 (BioGRID) [PMID 32877691]; TSFM (BioGRID) [PMID 32877691]; TSR1 (BioGRID) [PMID 22939629]; TUFM (BioGRID) [PMID 32877691]; VCAM1 (IntAct) [PMID 22623428]; VWA8 (BioGRID) [PMID 32877691]; YBX1 (IntAct/BioGRID) [PMID 22118625, 24981860, 33961781]; YBX2 (BioGRID) [PMID 33961781]; ZC3H3 (IntAct/BioGRID) [PMID 26186194, 28514442, 33961781]; ZRANB1 (BioGRID) [PMID 35944360].
MRPL19 is in a complex with DAP3 (CORUM) [PMID 14681386]; GADD45GIP1 (IntAct) [PMID 14681455, 25838379, 26789594, 27023846]; KGD4 (CORUM) [PMID 14681386]; LACTB (CORUM) [PMID 14681386]; MRPL1 (IntAct/CORUM) [PMID 14681386, 14681455, 25838379, 26789594, 27023846]; MRPL10 (IntAct/CORUM) [PMID 14681386, 14681455, 25838379, 26789594, 27023846]; MRPL11 (IntAct/CORUM) [PMID 14681386, 14681455, 25838379, 26789594, 27023846]; MRPL12 (IntAct/CORUM) [PMID 14681386, 14681455, 25838379, 26789594, 27023846]; MRPL13 (IntAct/CORUM) [PMID 14681386, 14681455, 25838379, 26789594, 27023846]; MRPL14 (IntAct/CORUM) [PMID 14681386, 14681455, 25838379, 26789594, 27023846]; MRPL15 (IntAct/CORUM) [PMID 14681386, 14681455, 25838379, 26789594, 27023846]; MRPL16 (IntAct/CORUM) [PMID 14681386, 14681455, 25838379, 26789594, 27023846]; MRPL17 (IntAct/CORUM) [PMID 14681386, 14681455, 25838379, 26789594, 27023846]; MRPL18 (IntAct/CORUM) [PMID 14681386, 14681455, 25838379, 26789594, 27023846]; MRPL2 (IntAct/CORUM) [PMID 14681386, 14681455, 25838379, 26789594, 27023846]; MRPL20 (IntAct/CORUM) [PMID 14681386, 14681455, 25838379, 26789594, 27023846]; MRPL21 (IntAct/CORUM) [PMID 14681386, 14681455, 25838379, 26789594, 27023846]; MRPL22 (IntAct/CORUM) [PMID 14681386, 14681455, 25838379, 26789594, 27023846]; MRPL23 (IntAct/CORUM) [PMID 14681386, 14681455, 25838379, 26789594, 27023846]; MRPL24 (IntAct/CORUM) [PMID 14681386, 14681455, 25838379, 26789594, 27023846]; MRPL27 (IntAct/CORUM) [PMID 14681386, 14681455, 25838379, 26789594, 27023846]; MRPL28 (IntAct/CORUM) [PMID 14681386, 14681455, 25838379, 26789594, 27023846]; MRPL3 (IntAct/CORUM) [PMID 14681386, 14681455, 25838379, 26789594, 27023846]; MRPL30 (IntAct/CORUM) [PMID 14681386, 14681455, 25838379, 26789594, 27023846]; MRPL32 (IntAct/CORUM) [PMID 14681386, 14681455, 25838379, 26789594, 27023846].
MRPL19 is in a complex with MRPL33 (IntAct/CORUM) [PMID 14681386, 14681455, 25838379, 26789594, 27023846]; MRPL34 (IntAct/CORUM) [PMID 14681386, 14681455, 25838379, 26789594, 27023846]; MRPL35 (IntAct/CORUM) [PMID 14681386, 14681455, 25838379, 26789594, 27023846]; MRPL36 (IntAct/CORUM) [PMID 14681386, 14681455, 25838379, 26789594, 27023846]; MRPL37 (IntAct/CORUM) [PMID 14681386, 14681455, 25838379, 26789594, 27023846]; MRPL38 (IntAct/CORUM) [PMID 14681386, 14681455, 25838379, 26789594, 27023846]; MRPL39 (IntAct/CORUM) [PMID 14681386, 14681455, 25838379, 26789594, 27023846]; MRPL4 (IntAct/CORUM) [PMID 14681386, 14681455, 25838379, 26789594, 27023846]; MRPL40 (IntAct/CORUM) [PMID 14681386, 14681455, 25838379, 26789594, 27023846]; MRPL41 (IntAct/CORUM) [PMID 14681386, 14681455, 25838379, 26789594, 27023846]; MRPL42 (IntAct/CORUM) [PMID 14681386, 14681455, 25838379, 26789594, 27023846]; MRPL43 (IntAct/CORUM) [PMID 14681386, 14681455, 25838379, 26789594, 27023846]; MRPL44 (IntAct/CORUM) [PMID 14681386, 14681455, 25838379, 26789594, 27023846]; MRPL45 (IntAct/CORUM) [PMID 14681386, 14681455, 25838379, 26789594, 27023846]; MRPL46 (IntAct/CORUM) [PMID 14681386, 14681455, 25838379, 26789594, 27023846]; MRPL47 (IntAct/CORUM) [PMID 14681386, 14681455, 25838379, 26789594, 27023846]; MRPL48 (IntAct/CORUM) [PMID 14681386, 14681455, 25838379, 26789594, 27023846]; MRPL49 (IntAct/CORUM) [PMID 14681386, 14681455, 25838379, 26789594, 27023846]; MRPL50 (IntAct/CORUM) [PMID 14681386, 14681455, 25838379, 26789594, 27023846]; MRPL51 (IntAct/CORUM) [PMID 14681386, 14681455, 25838379, 26789594, 27023846]; MRPL52 (IntAct/CORUM) [PMID 14681386, 14681455, 25838379, 26789594, 27023846]; MRPL53 (IntAct/CORUM) [PMID 14681386, 14681455, 25838379, 26789594, 27023846]; MRPL54 (IntAct/CORUM) [PMID 14681386, 14681455, 25838379, 26789594, 27023846]; MRPL55 (IntAct/CORUM) [PMID 14681386, 14681455, 25838379, 26789594, 27023846]; MRPL57 (IntAct) [PMID 14681455, 25838379, 26789594, 27023846].
MRPL19 is in a complex with MRPL58 (IntAct) [PMID 14681455, 25838379, 26789594, 27023846]; MRPL9 (IntAct/CORUM) [PMID 14681386, 14681455, 25838379, 26789594, 27023846]; MRPS10 (CORUM) [PMID 14681386]; MRPS11 (CORUM) [PMID 14681386]; MRPS12 (CORUM) [PMID 14681386]; MRPS14 (CORUM) [PMID 14681386]; MRPS15 (CORUM) [PMID 14681386]; MRPS16 (CORUM) [PMID 14681386]; MRPS17 (CORUM) [PMID 14681386]; MRPS18A (IntAct/CORUM) [PMID 14681386, 14681455, 25838379, 26789594, 27023846]; MRPS18B (CORUM) [PMID 14681386]; MRPS18C (CORUM) [PMID 14681386]; MRPS2 (CORUM) [PMID 14681386]; MRPS21 (CORUM) [PMID 14681386]; MRPS22 (CORUM) [PMID 14681386]; MRPS23 (CORUM) [PMID 14681386]; MRPS24 (CORUM) [PMID 14681386]; MRPS25 (CORUM) [PMID 14681386]; MRPS26 (CORUM) [PMID 14681386]; MRPS27 (CORUM) [PMID 14681386]; MRPS28 (CORUM) [PMID 14681386]; MRPS30 (IntAct/CORUM) [PMID 14681386, 14681455, 25838379, 26789594, 27023846]; MRPS31 (CORUM) [PMID 14681386]; MRPS33 (CORUM) [PMID 14681386]; MRPS34 (CORUM) [PMID 14681386].
MRPL19 is in a complex with MRPS35 (CORUM) [PMID 14681386]; MRPS5 (CORUM) [PMID 14681386]; MRPS6 (CORUM) [PMID 14681386]; MRPS7 (CORUM) [PMID 14681386]; MRPS9 (CORUM) [PMID 14681386].